# positive regulation of cell migration by vascular endothelial growth factor signaling pathway

Organism: Homo sapiens
Source: miEAA, miRPathDB GO Biological process mature

microRNAs (5):
hsa-miR-199a-3p, hsa-miR-200b-3p, hsa-miR-200c-3p, hsa-miR-296-5p, hsa-miR-378a-3p
